L-lysine catabolic process
Saccharomyces cerevisiae S288C, Gene Ontology annotations

The chemical reactions and pathways resulting in the breakdown of L-lysine.

Identifier: GO:0019477
Synonyms: L-lysine breakdown; L-lysine catabolism; L-lysine degradation
Parent terms: is a amino acid catabolic process; is a proteinogenic amino acid catabolic process
Aspect: biological process
Evidence codes: RCA reviewed computational analysis

Genes annotated directly (1):
- LYS1 (saccharopine dehydrogenase (NAD+, L-lysine-forming)): involved in, RCA
